glycerophospholipid phospholipase A1 activity
Danio rerio, Gene Ontology annotations

Catalysis of the reaction: a 1,2-diacyl-sn-glycero-3-phospholipid + H2O = a 2-acyl-sn-glycero-3-phospholipid + a fatty acid + H+. Note that the substrate has a diacyl group attached to the glycerol group.

Identifier: GO:0008970
Parent terms: is a A1-type glycerophospholipase activity
Aspect: molecular function
Evidence codes: IBA biological aspect of ancestor; IEA electronic annotation

Genes annotated directly (1):
- plaat1 (phospholipase A and acyltransferase 1): enables, IEA; IBA

Genes annotated directly: enables, IBA (6):
lpl2a lplb pla1a plaat1l.1 plaat1l.2 rarres3
